Organism: Homo sapiens
Source: Harmonizome dataset Pathway Commons Protein-Protein Interactions
Set type: interacting protein
Association: protein-protein associations from low-throughput or high-throughput protein-protein interaction data
Measurement: association by data aggregation

Genes (497):
RALBP1, COG4, SUV39H1, SH3GLB1, ABR, RAB8A, RIBC2, CDK11A, MAD2L1, PTP4A1, ATG3, SMC1A, CLPB, USP9X, NUDC, MAX, ROCK1, SCAMP1, GDI2, SEPTIN11, STAM, COPZ1, GOLT1B, RPS6KA3, SH2D3A,
ANAPC7, NCSTN, MAP2K2, PSAP, GNAQ, XPOT, SYNJ2BP, GBF1, SELENBP1, ATP6V1A, MVB12A, ATP6V1B2, RAB9A, PTK2B, KLC1, RAB20, AP2A2, CALR, YIF1A, PCYOX1, SNX13, ANKRD11, TGFBRAP1, VPS16, SNAP29,
CDIPT, SNAP23, ARHGAP1, SLC30A9, PPP1CA, RBX1, PIK3R4, SYK, STX4, SEC22B, BCAP31, STX7, NSF, IQCE, DUSP3, AP3M1, OSBPL11, AP3S1, SNX1, NAAA, CDK1, CHEK1, GOSR2, SNX3, RAP1A,
VPS18, CDC42BPG, AP2M1, STXBP3, HAUS1, GOPC, VPS37B, BAIAP2, RANGAP1, CDC42, UNC93B1, BNIP1, FGD4, VTA1, RAB1A, SNX15, BLOC1S2, ITSN2, LRBA, MYC, CDC42BPB, HGS, STEAP3, FHIP1B, SNX5,
TTI1, EXOC8, RAB43, EGFR, JAK1, RPS6KA4, SMAD4, EPS8, VAC14, LIN7C, SHD, ARHGAP8, MAPK13, SIGMAR1, RHEB, SDF4, MAPK1, ERBIN, FIG4, COPB1, PRKAA1, CIB1, RAB2A, GM2A, VPS35,
LYN, AP3B1, TAGLN2, HLA-B, HOOK3, MAPK14, STOML2, SNTB2, RAP1GDS1, JUN, NCAPG, FLII, GOLPH3, ZW10, PMF1, TM9SF1, NAPA, CLN5, VPS45, TBC1D10B, OSBPL3, SEL1L, WASH2P, GOLGA7, RANBP1,
TNFAIP8, EXOC4, TRAPPC4, ATP6V1D, VPS25, STX3, VPS26A, TPM3, VPS39, EXPH5, COPE, MAPK3, DIAPH1, STX17, SMAD2, KANSL1, VASP, URGCP, PGAM5, USO1, KNTC1, EPB41L2, RAB21, XPO4, MTOR,
ELMO3, DYNLRB1, CHMP6, PCTP, COG3, STX12, LAMP1, RHOA, NF1, KLC2, ERGIC2, SNX17, LAMP2, SEC61G, APPL2, CEP250, WASHC5, PRKAR2A, SNX7, ILK, RMND1, RAB7A, RAB5B, SEC61B, USP2,
PIK3R1, PHLDA3, PTK2, ABLIM1, RAB18, PLEK2, HAX1, COG5, GRTP1, PACSIN2, LAMTOR3, SACM1L, OXSR1, STAT3, ATR, NAPG, CPLX1, LEMD3, DOP1B, WLS, RB1, VAPA, SNX14, RAB3GAP2, STAT5B,
ADRM1, DOCK5, VPS52, PRKAB1, RINT1, AP2A1, WDFY1, DYNC1LI2, RAB25, ATP6V1C2, BIN1, RIC8A, TUBGCP2, MYOF, PTPN9, SH3GL2, ARL15, RAB5A, TAP1, RABL2A, REPS1, FGD3, STAT1, MAP2K4, SMC4,
PLIN3, CAB39, GOLPH3L, ARF6, RAP2B, GAPVD1, CUL3, ARFGEF1, KLK15, STAT5A, ARAP3, MON2, CDC23, STX18, GADD45GIP1, MCM10, ZNF638, STAT6, TELO2, ANXA6, TAOK3, ECSIT, ARCN1, EPHB2, MVP,
ZFPL1, GNA11, PRKAG1, LSG1, EXOC2, VPS28, RHOT2, CLASP2, PRKDC, TMED1, KAT7, STK39, HTT, CLTA, ARL8B, SH3GLB2, SKP1, KLC4, ITPK1, AP2B1, NKIRAS2, NAGLU, PPM1B, KIF11, RAC1,
GPRC5A, GTPBP1, SCYL1, RPS6KA1, NRAS, LANCL1, AGK, CTSA, CLCN7, ERGIC1, RUFY1, DCTN2, RRAS2, ATP6V0C, STXBP2, RHOF, IST1, PDCD4, VPS33A, DTNBP1, NEDD1, SNX8, TJP2, SCFD2, PTPN1,
ARL5A, EHD4, VPS29, TRAPPC5, PPP2R1B, STX5, DYNC1I2, NF2, UTP14A, PITPNA, OSBPL8, EXOC1, RALB, VAMP3, SNX12, SMC3, TNK1, PDS5A, RHOT1, KIAA0408, SCAMP4, TBC1D15, RIN1, RPS6KA5, GSK3B,
TBC1D9B, ARL6IP1, EHD1, CALM1, ZWILCH, ARAF, MYO6, TRIM28, SNX9, NIBAN2, SFT2D2, PSMF1, RRAS, ARHGEF1, ARHGEF2, SNX2, E2F1, EXOC3, HIP1R, SNX27, EXOC7, SEPTIN7, FNBP1L, SH3BP1, DOCK1,
RAB1B, MAP1S, SNAPIN, MAPK8, PLEKHA1, YKT6, TBC1D4, SCARB2, SCAMP2, GBA1, PICK1, ZNF250, WASHC4, SEPTIN9, CDK5, MCM2, ARHGAP18, SEC61A1, ARFRP1, MAP2K3, AP1S1, CKAP5, STARD7, CHP1, HIP1,
CISD2, SEPTIN8, DGKQ, CUX1, APEX2, SEPTIN2, STK38, VPS51, EXOC5, SPC25, TRAPPC3, ERLIN2, AP3D1, EXOC6, RAB13, SNX4, ARL2, CSNK1D, IRF9, WDFY3, DYNC1LI1, ATP6V1E1, SCAMP3, MAPKAPK2, MOB1B,
ACSF2, ANXA9, TXLNA, NEK9, TSC1, VPS33B, ARFGEF2, VPS36, SEC31A, HAUS3, TBC1D1, KIF5B, RHOG, TAP2, GOSR1, CCDC33, ARHGAP17, ARHGEF26, AKTIP, CSNK2A2, PLA2G4A, OSBP, USE1, XPO7, PSEN1,
PITPNM1, VPS11, PLEKHF2, TAOK1, PPT1, SNF8, VAPB, PTPN6, PPP2R2A, FAM107A, ARHGEF10L, COPB2, GOLIM4, TTC19, DYNLL1, RALA, CASK, EPB41L5, SNX6, NEK6, TBC1D17, TLN1, TSG101, GALC, NEU1,
VPS41, PHLDA2, VRK1, PDZD8, PDS5B, DNM1L, SEPTIN10, SGK3, MOSPD2, RSU1, ERBB3, FERMT1, KHDRBS1, ACAP2, HOOK1, ABI1, BLOC1S4, RAB35, ATP6V1H, ANKFY1, CDC42SE2, BLOC1S1

Gene list: HOOK2
hook microtubule-tethering protein 2. Hook proteins are cytosolic coiled-coil proteins that contain conserved N-terminal domains, which attach to microtubules, and more divergent C-terminal domains, which mediate binding to organelles. The Drosophila Hook protein is a component of the endocytic compartment.[supplied by OMIM, Apr 2004] (NCBI Entrez Gene Database, 29911)
Link: http://www.ncbi.nlm.nih.gov/gene/29911
